Organism: Caenorhabditis elegans
Source: Gene Ontology annotations
Aspect: molecular function
Evidence codes: IBA biological aspect of ancestor; IEA electronic annotation

Genes annotated directly (1):
- gmps-1: enables, IEA; IBA

GO term: GMP synthase activity
Catalysis of the reaction: ATP + XMP + NH4+ = AMP + diphosphate + GMP + 2H+.
Identifier: GO:0003921
Parent terms: is a ligase activity, forming carbon-nitrogen bonds; part of GMP synthase (glutamine-hydrolyzing) activity
